PA2G4 (proliferation-associated 2G4)
Homo sapiens, ChEA3 tissue library, hematopoietic

Content: genes co-expressed with the factor in samples of this tissue

Co-expressed genes (300):
RAN, PAICS, SSRP1, NPM1, FKBP4, TUBB, MYC, CCT5, CDK4, PCNA, HNRNPAB, NUCLEOLIN, PRMT1, TUBA1B, PTGES3, SLC38A5, TYMS, CDCA5, HNRNPF, RPL14, PES1, SRSF1, TTLL12, NUCKS1, FEN1,
LRRC59, HSPA8, TUBA1C, MRPL12, CCT2, DHFR, MCM6, CCT7, EIF5A, FBL, MCM2, SERBP1, SLC7A1, EIF3C, SNRPA, SLC29A1, PSME3, CCNB1, CCNA2, TUBB4B, PRPF19, STIP1, MCM4, MDH2, ISOC2,
ATP5MC3, MIF, RACGAP1, ATP5F1B, YWHAG, YWHAE, NPM3, C1QBP, MCM3, UBL4A, CCT4, CDC20, LYAR, NME2, PLK1, KIF2C, KPNB1, SOD1, TPX2, YBX1, PPIA, TMEM97, RRS1, TUFM, HMGA1,
CCDC86, LMNB1, HMMR, PEBP1, POLR2E, TMEM109, RPL8, IPO7, MRM1, XRCC5, EIF3A, TRIM28, PHB1, PTMA, DHCR24, HNRNPA2B1, SNRPB, SCD, HNRNPM, HNRNPC, MRPS2, FDPS, ODC1, ASF1B, H2AZ1,
AHCY, PPM1G, UNG, ZNF488, RUVBL1, NAA50, SNRPD3, PRKDC, DDB1, CANX, SAE1, WDR5, MRPL51, DUT, DHCR7, NOP14, SMC1A, MRPS34, AK2, SLC29A2, FARSA, ZWINT, IPO4, DNMT1, LMNB2,
NONO, WDR18, EIF3I, LARP1, LSM4, PRPS1, IMPDH2, TOMM6, APEX1, SLC25A10, NME1, NME4, FADS2, FADS1, SND1, EIF4G1, DCAF7, MRTO4, CDK1, FASN, ATIC, TOP2A, NUDC, ALDH18A1, SF3B4,
G3BP1, PYCR1, KIFC1, TFDP1, PSMC3, IFRD2, ANP32B, POLD2, FDFT1, TK1, SLC25A5, DCTPP1, PDIA6, RANGAP1, MTFP1, CLUH, LDHB, APEH, CDC45, KPNA2, SSB, CHCHD2, WBP1LP2, RPS12, BANF1,
RCC1, RANBP1, HSPD1, HSPA9, LIG1, ACAT2, SHMT2, RPL6, PSMD2, DKC1, USP5, DPH2, ATAD3A, POLE3, KHSRP, SLC25A6, RAC3, TPI1, LRRC20, SMS, RCC2, RPLP0, PYCR2, SUPT16H, POLDIP2,
TIMM13, NOLC1, CACYBP, ELAVL1, BOP1, ACTB, CENPVL3, NAT10, CDCA8, SQLE, EIF4EBP1, EIF3B, ALDOA, TOMM40, DOLPP1, HMGCS1, PRPF31, HSPBP1, SKA3, RPS16, HNRNPR, PTBP1, ALYREF, HSP90AA1, HSPE1,
ASPNAT, PPRC1, ERH, NUDT21, CALM3, CDK2, PSMD3, ACLY, KIF4A, RPN1, CSE1L, MTHFD1L, IPO5, HNRNPK, VARS1, LDHA, UBE2C, FH, CHERP, PUS7, GTF2H4, CYC1, DEK, JPT2, CCT6A,
RRM2, PSMD8, DTL, PDCD2, POP7, HASPIN, RPL36, RPL35, XPOT, MRPL3, ARMC6, MLC1, HSP90AB1, DLGAP5, CALR, THOC3, PARP1, H2AX, ICMT, XRCC6, NDC1, KLHDC3, GARS1, TMEM161A, SYNCRIP,
KIF20A, AP2S1, ATP1A1, HMGCR, DCUN1D5, PSMA4, PCYT2, CYCS, CCT3, ADRM1, DNAJC9, PSMG1, EXO1, NCAPH, PKMYT1, DDX21, RRP9, TRAP1, TAF15, LSS, CCT8, EIF5B, AARS1, NCAPG, STOML2
